Organism: Homo sapiens
Source: miEAA, NPInter mature

microRNAs (1):
- hsa-miR-202-3p

microRNA set: NONHSAG007592
